# calcium channel activity

Organism: Nakaseomyces glabratus CBS 138
Source: Gene Ontology annotations
Aspect: molecular function
Evidence codes: IEA electronic annotation

Enables the energy-independent facilitated diffusion of a calcium ion through a transmembrane aqueous pore or channel.

Genes annotated directly (1):
- CAGL0E05940g: enables, IEA

Identifier: GO:0005262
Parent terms: is a monoatomic cation channel activity; is a calcium ion transmembrane transporter activity
